Set: trilateral retinoblastoma
Species: Homo sapiens
Database: Harmonizome dataset DISEASES Text-mining Gene-Disease Association Evidence Scores
Description: A retinoblastoma that refers to bilateral retinoblastoma associated with an intracranial primitive neuroectodermal tumor located_in the pineal or suprasellar region. (Human Disease Ontology, DOID_4647)
Set type: disease
Association: gene-disease associations from automated text-mining of biomedical literature
Measurement: association by text-mining

Genes (10):
RB1 SAG RHO TICAM2 RBP3 STK11 SYP ERAS ENO2 CHGA
